basilar dendrite
Homo sapiens, Harmonizome dataset COMPARTMENTS Text-mining Protein Localization Evidence Scores

A dendrite that emerges near the basal pole of a neuron. In bipolar neurons, basal dendrites are either on the same side of the soma as the axon, or project toward the axon. (Gene Ontology, GO_0097441)

Set type: cellular component
Association: protein-cellular component associations from automated text-mining of biomedical literature
Measurement: association by text-mining

Genes (27):
CDC42EP3 CDC42EP4 TMEM245 NRGN IFI30 GRIK1 PPP1R9B SEPTIN7 SYNPO ANLN PAFAH1B1 PVALB GABBR1 AP1M2 AP2M1 DRD2 RICTOR CXCL10 MAP2 SEPTIN5 CNR1 MARCHF7 GAD2 CALB2 CALB1
CALR CHAT
